Relations of Homo sapiens DCDC2 in curated interaction databases, through Pathway Commons

DCDC2 interacts with APP (BioGRID) [PMID 21832049]; B3GNT5 (IntAct/BioGRID) [PMID 32296183]; C5AR2 (IntAct) [PMID 32296183]; CENPO (IntAct/BioGRID) [PMID 32296183]; CKS1B (IntAct/BioGRID) [PMID 32296183]; COMMD9 (IntAct/BioGRID) [PMID 32296183]; CYTH4 (IntAct) [PMID 32296183]; DCTN1 (IntAct/BioGRID) [PMID 26638075, 34079125]; DYNC2LI1 (IntAct/BioGRID) [PMID 32296183]; DYNLT2 (IntAct) [PMID 32296183]; EZH2 (BioGRID) [PMID 36517590]; FAM118A (IntAct/BioGRID) [PMID 32296183]; FTL (BioGRID) [PMID 33961781]; GCH1 (BioGRID) [PMID 33961781]; GNL3L (IntAct) [PMID 32296183]; HORMAD1 (IntAct) [PMID 32296183]; KRTAP5-9 (IntAct/BioGRID) [PMID 32296183]; KRTAP9-3 (IntAct/BioGRID) [PMID 32296183]; LMO3 (IntAct/BioGRID) [PMID 32296183]; MAPRE3 (BioGRID) [PMID 34079125]; MGME1 (IntAct) [PMID 32296183]; MICALL2 (IntAct/BioGRID) [PMID 32296183]; MRFAP1 (IntAct/BioGRID) [PMID 25416956]; MYG1 (IntAct) [PMID 32296183]; NIF3L1 (IntAct/BioGRID) [PMID 25416956].
DCDC2 interacts with NMU (IntAct/BioGRID) [PMID 32296183]; OXT (IntAct) [PMID 32296183]; PIPSL (BioGRID) [PMID 33961781]; POP5 (IntAct/BioGRID) [PMID 32296183]; PTPRCAP (IntAct/BioGRID) [PMID 32296183]; SLC38A2 (IntAct/BioGRID) [PMID 32296183]; TFAP2C (BioGRID) [PMID 35831314]; TOLLIP (IntAct/BioGRID) [PMID 32296183]; TRIM36 (BioGRID) [PMID 34079125]; TRMT11 (IntAct) [PMID 32296183]; TUBA4A (BioGRID) [PMID 34079125]; ZNF432 (IntAct/BioGRID) [PMID 32296183]; ZRANB1 (BioGRID) [PMID 35944360].
DCDC2 is in a complex with MAPK8IP1 (CORUM) [PMID 25557784].